neuromuscular junction
Homo sapiens, Gene Ontology annotations

The junction between the axon of a motor neuron and a muscle fiber. In response to the arrival of action potentials, the presynaptic button releases molecules of neurotransmitters into the synaptic cleft. These diffuse across the cleft and transmit the signal to the postsynaptic membrane of the muscle fiber, leading to a change in post-synaptic potential.

Identifier: GO:0031594
Parent terms: is a synapse
Child terms with annotated genes: postsynapse of neuromuscular junction (1)
Aspect: cellular component
Evidence codes: IBA biological aspect of ancestor; IC inferred by curator; IDA direct assay; IEA electronic annotation; IMP mutant phenotype; ISS sequence or structural similarity; NAS non-traceable author statement

Genes annotated directly (28):
- HSPG2 (heparan sulfate proteoglycan 2): is active in, IC PMID:14702351
- ACHE (acetylcholinesterase (Yt blood group)): is active in, IDA PMID:14702351 | located in, IEA
- CHRNA1 (cholinergic receptor nicotinic alpha 1 subunit): is active in, IDA PMID:9221765; IMP PMID:9221765 | located in, IDA PMID:9221765; IEA; ISS PMID:8872460
- CHRNE (cholinergic receptor nicotinic epsilon subunit): is active in, IDA PMID:7531341; IMP PMID:7531341
- SNTA1 (syntrophin alpha 1): is active in, IBA | located in, NAS PMID:19899002; IEA
- SGCB (sarcoglycan beta): located in, NAS PMID:19899002
- DAG1 (dystroglycan 1): located in, NAS PMID:19899002
- ITGB1 (integrin subunit beta 1): located in, IDA PMID:9415431; IEA
- SGCA (sarcoglycan alpha): located in, NAS PMID:19899002
- COLQ (collagen like tail subunit of asymmetric acetylcholinesterase): is active in, IDA PMID:14702351
- SNTB1 (syntrophin beta 1): located in, NAS PMID:19899002
- UTRN (utrophin): is active in, IBA | located in, NAS PMID:19899002; IEA
- SLC5A7 (solute carrier family 5 member 7): located in, IDA PMID:27569547
- CXADR (CXADR cell adhesion molecule): located in, IDA PMID:15533241
- DTNA (dystrobrevin alpha): located in, NAS PMID:19899002
- MUSK (muscle associated receptor tyrosine kinase): located in, ISS; IEA
- SGCG (sarcoglycan gamma): located in, NAS PMID:19899002
- NLGN1 (neuroligin 1): located in, NAS PMID:28194405
- SERPINE2 (serpin family E member 2): located in, IEA; ISS PMID:2037625
- NRXN1 (neurexin 1): located in, NAS PMID:28194405
- CHRND (cholinergic receptor nicotinic delta subunit): is active in, IDA PMID:11435464; IMP PMID:11435464; IEA
- LRP4 (LDL receptor related protein 4): located in, ISS (part of myotube); IEA
- SGCD (sarcoglycan delta): located in, NAS PMID:19899002
- SSPN (sarcospan): located in, NAS PMID:19899002
- SLC8A3 (solute carrier family 8 member A3): located in, ISS; IEA
- CHRNB1 (cholinergic receptor nicotinic beta 1 subunit): is active in, IDA PMID:7531341; IMP PMID:7531341; IEA
- CAV3 (caveolin 3): located in, ISS; IEA
- TRIP4 (thyroid hormone receptor interactor 4): located in, IMP PMID:26924529

Genes annotated directly: is active in, IBA (5):
FCHSD1, FCHSD2, UNC13A, UNC13B, UNC13C

Genes annotated directly: is active in, IEA (22):
CRK, NGFR, NAPA, TUBA1A, ERBB2, DLGAP4, ITGA3, LAMA4, SARM1, DNAJC5, CRKL, ERBIN, NEFL, PLS3, LAMA2, LARGE1, CD2AP, STX1B, LAMA5, LAMB2, ERBB4, DLGAP3

Genes annotated directly: is active in, IBA | located in, IEA (8):
- DLG2 (discs large MAGUK scaffold protein 2)
- RAPSN (receptor associated protein of the synapse)
- DLG4 (discs large MAGUK scaffold protein 4)
- DLG3 (discs large MAGUK scaffold protein 3)
- DLG1 (discs large MAGUK scaffold protein 1)
- SYNC (syncoilin, intermediate filament protein)
- SYNGR3 (synaptogyrin 3)
- PDZRN3 (PDZ domain containing ring finger 3)

Genes annotated directly: located in, IEA (18):
- EFNA2 (ephrin A2)
- SV2A (synaptic vesicle glycoprotein 2A)
- POSTN (periostin)
- PSEN1 (presenilin 1)
- SYP (synaptophysin)
- PRKACA (protein kinase cAMP-activated catalytic subunit alpha)
- CDH15 (cadherin 15)
- COL4A5 (collagen type IV alpha 5 chain)
- CIB2 (calcium and integrin binding family member 2)
- EPHA4 (EPH receptor A4)
- GRIA1 (glutamate ionotropic receptor AMPA type subunit 1)
- DOK7 (docking protein 7)
- MYH10 (myosin heavy chain 10)
- MYH9 (myosin heavy chain 9)
- PRKAR1A (protein kinase cAMP-dependent type I regulatory subunit alpha)
- DES (desmin)
- EPHA7 (EPH receptor A7)
- P2RX7 (purinergic receptor P2X 7)

Genes annotated directly: located in, ISS (7):
- CDK5 (cyclin dependent kinase 5)
- SPOCK1 (SPARC (osteonectin), cwcv and kazal like domains proteoglycan 1)
- CDK5R1 (cyclin dependent kinase 5 regulatory subunit 1)
- DNAJA3 (DnaJ heat shock protein family (Hsp40) member A3)
- TBC1D24 (TBC1 domain family member 24)
- ANK3 (ankyrin 3)
- F2R (coagulation factor II thrombin receptor)

Complexes and other annotated entities (3):
- Dystrophin glycoprotein complex, neuromuscular junction variant: located in, NAS PMID:19899002
- NLGN1(+SSA+SSB) - NRXN1-beta(-SS4) complex: located in, NAS PMID:28194405
- NLGN1(-SSA-SSB) - NRXN1-beta(-SS4) complex: located in, NAS PMID:28194405

Further genes annotated to more specific terms (1):
BLOC1S6
